Disease: Phenylketonuria II
Species: Homo sapiens
Database: DisGeNET, all sources
UMLS: C0268465
Class: Disease or Syndrome

Score 0.3 or more (2):
- QDPR (quinoid dihydropteridine reductase)
- PAH (phenylalanine hydroxylase)

Score below 0.1, mostly text-mined (4):
GCH1, PTS, SPR, NIF3L1
